# Infective myositis

Organism: Homo sapiens
Source: Enrichr library Rare Diseases AutoRIF ARCHS4 Predictions
Set type: genes associated with a disease
Resource: https://amp.pharm.mssm.edu/geneshot/

Genes (200):
ABCD1, ACSL1, ADORA2A, ADPRH, AMPD3, ANXA11, AP5B1, APOL3, ARAP1, ARHGAP31, ARHGEF11, ARHGEF2, ARID5A, BCL3, C1QA, C1QC, C3AR1, CCR1, CCR5, CCRL2, CD274, CD4, CD40, CD68, CEBPB,
CH507-9B2.1, CHMP4B, CMPK2, CMTR1, CREG1, CSF1R, CSK, CTSB, CTSH, CTSS, CTSZ, CYBA, CYTH1, DHX58, DRAM1, DUSP5, EFHD2, EHBP1L1, EHD1, ELF4, ELL, EMILIN2, EPSTI1, FCGRT, FLVCR2,
FMNL1, FURIN, GAK, GBP1, GBP2, GMIP, GNAI2, GPR132, GPR84, GRAMD1A, GRINA, GRN, HCK, HCLS1, HELZ2, HLA-A, HLA-B, HLA-DRB1, HLA-E, ICAM1, IFI30, IFI35, IFIH1, IFIT3, IFNGR2,
IL10RA, IL15RA, IL1RN, IL27, IL4R, IRF1, IRF5, IRF7, ISY1-RAB43, ITGAX, KLF13, LACTB, LAMP1, LAP3, LAPTM5, LCP1, LCP2, LGALS9, LILRB1, LILRB2, LILRB3, LILRB4, LITAF, LYN, MAN2B1,
MAPKAPK2, MGAT1, MMP19, MOB3C, MSC, MVP, MX1, MX2, MYO1G, MYO9B, N4BP1, NCF2, NCKAP1L, NFKB1, NFKB2, NFKBIE, NINJ1, NLRC5, NOD2, NPL, NUCB1, OAS1, OAS2, OASL, OGFR,
OSCAR, PARP10, PARP12, PARP14, PFKFB3, PIK3AP1, PIK3R5, PILRA, PIM3, PLAUR, PLEKHM2, PLEKHO1, PLEKHO2, PML, PPP1R18, PRKCD, PSAP, PTPN1, RAB35, RAB7B, RAPGEF1, RELB, RHOG, RIPK1, RNF19B,
RPS6KA1, SBNO2, SECTM1, SH3BP1, SIGLEC1, SIGLEC9, SIRPA, SLAMF1, SLAMF7, SLC15A3, SLC2A6, SLC43A2, SOCS1, SOCS3, SOD2, SPHK1, SPI1, SQOR, SRC, STAB1, STAT5A, STAT6, STK40, STX11, TAP1,
TBC1D2B, TCIRG1, TEP1, THEMIS2, TICAM1, TLR2, TLR8, TMBIM1, TMEM127, TNF, TNFAIP2, TNFRSF14, TNFRSF1B, TNIP1, TOM1, TRAF1, TRIM25, TRIP10, TSPAN33, TYMP, UNC93B1, VASP, ZC3H12A, ZNF710, ZNFX1
